PTPN12 (Homo sapiens): relations recorded in curated interaction databases

PTPN12 interacts with AATK (IntAct/BioGRID) [PMID 28065597]; ABL1 (HPRD) [PMID 11163214]; ACTG1 (IntAct/BioGRID) [PMID 31980649]; AIFM1 (IntAct/BioGRID) [PMID 28514442]; ANKS1A (BioGRID) [PMID 22863883]; ANP32B (IntAct/BioGRID) [PMID 24412244]; APP (BioGRID) [PMID 21244100, 21832049]; ARHGAP10 (IntAct/BioGRID) [PMID 27880917, 28675297]; ARHGAP26 (BioGRID) [PMID 28675297]; ASAP1 (IntAct/BioGRID) [PMID 27880917]; BAG6 (BIND/IntAct/BioGRID/HPRD) [PMID 15231748]; BCAR1 (IntAct/BioGRID/HPRD) [PMID 8887669, 9285683, 9748319, 12714323, 27880917]; CARM1 (BioGRID) [PMID 28675297]; CASS4 (IntAct) [PMID 31413325]; CCAR2 (IntAct/BioGRID) [PMID 31980649]; CCDC180 (IntAct/BioGRID) [PMID 24412244]; CDH2 (IntAct) [PMID 19167335]; CENPJ (IntAct/BioGRID) [PMID 26638075]; CGA (BIND/IntAct/BioGRID/HPRD) [PMID 15231748]; CSH1 (BIND/IntAct/BioGRID/HPRD) [PMID 15231748]; CSH2 (BIND/IntAct/BioGRID/HPRD) [PMID 15231748]; CSK (IntAct/BioGRID/HPRD) [PMID 11158295, 27880917, 28675297]; CSNK2B (IntAct/BioGRID) [PMID 31980649]; CTNNB1 (IntAct) [PMID 19167335]; DCAF15 (BioGRID) [PMID 31452512].
PTPN12 interacts with DDX39B (IntAct/BioGRID) [PMID 31980649]; DEK (BioGRID) [PMID 22863883]; DISC1 (IntAct) [PMID 31413325]; DNPEP (BioGRID) [PMID 22863883]; DPP7 (IntAct/BioGRID) [PMID 31980649]; DUSP4 (IntAct/BioGRID) [PMID 31980649]; DYNLL1 (BioGRID) [PMID 35271311]; DYNLL2 (BioGRID) [PMID 35271311]; EFS (BioGRID/HPRD) [PMID 9748319]; EGFR (IntAct/BioGRID) [PMID 20029029, 21376233, 24658140, 25402006, 28065597, 31980649]; EHBP1L1 (BioGRID) [PMID 35831314]; EPN1 (BioGRID) [PMID 22863883]; ERBB2 (IntAct) [PMID 19167335, 21376233]; ERBB3 (IntAct/BioGRID) [PMID 28065597]; ERBB4 (IntAct/BioGRID) [PMID 28065597]; EZH2 (BioGRID) [PMID 27634302]; EZR (IntAct/BioGRID) [PMID 31980649]; FANCC (IntAct/BioGRID) [PMID 24412244]; FASLG (HPRD) [PMID 16204241]; FGFR2 (IntAct/BioGRID) [PMID 28065597]; FGFR4 (IntAct/BioGRID) [PMID 28065597]; FLNA (IntAct/BioGRID) [PMID 28675297, 31980649]; FLNB (BioGRID) [PMID 28675297]; FLNC (BioGRID) [PMID 28675297]; FLT3 (HPRD) [PMID 15831474].
PTPN12 interacts with FRAT2 (IntAct/BioGRID) [PMID 24412244]; GAB1 (IntAct) [PMID 19167335]; GANAB (BioGRID) [PMID 22863883]; GHR (IntAct) [PMID 19167335]; GPX4 (BioGRID) [PMID 28675297]; GRB2 (IntAct/BioGRID/HPRD) [PMID 9135065, 21706016, 28675297]; GRIN2B (IntAct) [PMID 19167335]; GSK3A (BioGRID) [PMID 36779422]; GSK3B (BioGRID) [PMID 36779422]; GSN (BioGRID) [PMID 11577104]; H1-3 (IntAct/BioGRID) [PMID 31980649]; H1-4 (IntAct/BioGRID) [PMID 31980649]; HSPA1A (BioGRID) [PMID 31980649, 32687490]; HSPA1B (BioGRID) [PMID 31980649, 32687490]; HSPA4L (BioGRID) [PMID 28675297]; HSPA6 (IntAct/BioGRID) [PMID 31980649]; HSPA7 (BioGRID) [PMID 31980649, 32687490]; HSPA8 (IntAct/BioGRID) [PMID 31980649]; HSPB1 (IntAct/BioGRID) [PMID 31980649]; IFT20 (BIND/IntAct/BioGRID) [PMID 15231748]; IGF1R (IntAct/BioGRID) [PMID 28065597]; INSR (IntAct/HPRD) [PMID 8454633, 19167335]; JAK2 (BioGRID/HPRD) [PMID 11731619]; KDR (IntAct/BioGRID) [PMID 28065597]; KIT (IntAct) [PMID 12614164].
PTPN12 interacts with LCK (IntAct) [PMID 19167335]; LMTK2 (IntAct/BioGRID) [PMID 28065597]; LPXN (IntAct/BioGRID/HPRD) [PMID 12674328, 28514442, 33961781]; MAPK1 (BioGRID) [PMID 28675297]; MAPK6 (BioGRID) [PMID 36736316]; MAT2A (IntAct/BioGRID) [PMID 31980649]; MET (IntAct) [PMID 19167335]; MGA (IntAct/BioGRID) [PMID 31980649]; MRPL47 (IntAct/BioGRID) [PMID 31980649]; MRPL49 (IntAct/BioGRID) [PMID 31980649]; MRPL50 (IntAct/BioGRID) [PMID 31980649]; MYC (BioGRID) [PMID 29467282]; MYCBP2 (BIND/HPRD) [PMID 15231748]; NAA40 (BioGRID) [PMID 33916271]; NANOG (BioGRID) [PMID 26687479]; NCK1 (BioGRID) [PMID 28675297]; NCK2 (IntAct/BioGRID) [PMID 27880917]; NEDD9 (BioGRID/HPRD) [PMID 9748319]; NEFM (BioGRID) [PMID 33961781]; NPM1 (IntAct/BioGRID) [PMID 31980649]; NSF (IntAct) [PMID 19167335]; NTRK1 (IntAct/BioGRID) [PMID 19167335, 25921289]; NUSAP1 (BioGRID) [PMID 22863883]; PACSIN2 (BioGRID) [PMID 22863883]; PAICS (BioGRID) [PMID 28675297].
PTPN12 interacts with PDGFRB (IntAct) [PMID 12614164, 19167335, 21376233]; PDPK1 (IntAct) [PMID 19167335]; PHF5A (IntAct/BioGRID) [PMID 31980649]; PLCG1 (BioGRID) [PMID 28675297]; PLOD2 (BioGRID) [PMID 22863883]; PPP3R2 (IntAct/BioGRID) [PMID 24412244]; PRKACA (HPRD) [PMID 7520867]; PRKCA (HPRD) [PMID 7520867]; PRKDC (IntAct/BioGRID) [PMID 31980649]; PRPS1 (IntAct/BioGRID) [PMID 31980649]; PRPS2 (IntAct/BioGRID) [PMID 31980649]; PRPSAP1 (IntAct/BioGRID) [PMID 31980649]; PRPSAP2 (IntAct/BioGRID) [PMID 31980649]; PSG9 (IntAct/BioGRID/HPRD) [PMID 15231748]; PSTPIP1 (IntAct/BioGRID/HPRD) [PMID 9422760, 11971877, 14707117, 16204241, 32296183, 35152348]; PSTPIP2 (IntAct/BioGRID/HPRD) [PMID 9804817, 27880917, 28514442, 28675297, 31980649, 33961781]; PTK2 (BioGRID/HPRD) [PMID 9497381, 34079125]; PTK2B (BioGRID/HPRD) [PMID 11337490]; PTK7 (IntAct/BioGRID) [PMID 28065597]; PTPN6 (IntAct/BioGRID) [PMID 27432908, 28514442, 31980649, 33961781]; PXN (IntAct/BioGRID/HPRD) [PMID 9497381, 10400685, 10625692, 19167335, 27880917, 28514442 and 4 more]; RAB5A (BioGRID) [PMID 34079125]; RANBP10 (IntAct/BioGRID) [PMID 31980649]; RARA (BioGRID) [PMID 31980649]; RBM19 (IntAct/BioGRID/HPRD) [PMID 15231748].
PTPN12 interacts with RHOA (IntAct/BioGRID) [PMID 31980649]; RHOC (IntAct/BioGRID) [PMID 31980649]; RIGI (BioGRID) [PMID 32513696]; ROR2 (IntAct/BioGRID) [PMID 28065597]; RPL37 (IntAct/BioGRID) [PMID 31980649]; SF3A1 (IntAct/BioGRID) [PMID 31980649]; SFRP4 (IntAct/BioGRID) [PMID 24412244]; SHC1 (IntAct/BioGRID/HPRD) [PMID 7929214, 8626541, 19380743, 24189400, 24412244, 27880917 and 4 more]; SMAD1 (IntAct/BioGRID) [PMID 24412244]; SMAD5 (BIND/IntAct/BioGRID/HPRD) [PMID 15231748]; SORBS2 (BioGRID) [PMID 18559503]; STX16 (IntAct/BioGRID/HPRD) [PMID 15231748]; STX17 (IntAct/BioGRID) [PMID 24412244]; TEC (IntAct) [PMID 19167335]; TEK (IntAct) [PMID 19167335]; TENM1 (BioGRID) [PMID 25648896]; TEX10 (BIND/IntAct/BioGRID/HPRD) [PMID 15231748]; TGFB1I1 (BioGRID/HPRD) [PMID 10092676]; TGOLN2 (BioGRID) [PMID 35696571]; THAP2 (BIND/IntAct/BioGRID) [PMID 15231748]; TNK2 (IntAct) [PMID 19167335]; TNS3 (BioGRID) [PMID 22863883]; TOLLIP (BioGRID) [PMID 33545068]; TRIM25 (BioGRID) [PMID 29117863]; TRIM47 (BioGRID) [PMID 22863883].
PTPN12 interacts with TRIM67 (BioGRID) [PMID 36215168]; UGP2 (BioGRID) [PMID 22863883]; UTRN (BIND/IntAct/BioGRID/HPRD) [PMID 15231748]; VAPA (IntAct/BioGRID) [PMID 28514442, 28675297, 31980649, 33961781]; VAPB (BioGRID) [PMID 28675297, 33961781]; VARS1 (IntAct/BioGRID) [PMID 31980649]; VASN (BioGRID) [PMID 22863883]; VCL (BioGRID) [PMID 34079125]; WARS1 (IntAct/BioGRID) [PMID 31980649]; WAS (IntAct/HPRD) [PMID 14707117, 19167335]; WASF1 (BioGRID) [PMID 18559503]; ZFP2 (IntAct/BioGRID/HPRD) [PMID 15231748]; ZNF510 (IntAct/BioGRID) [PMID 24412244]; ZRANB1 (BioGRID) [PMID 35944360].